Gene list: Cadaver
Species: Homo sapiens
Database: Harmonizome dataset HuGE Navigator Gene-Phenotype Associations
Set type: phenotype
Association: gene-phenotype associations by automated GWAS curation
Measurement: genetic association by text-mining

Genes (47):
HFE IL1R1 AR ITGB3 SCN1B SELL TNF SCN2B F5 CPB2 ALCAM PROC PSMB9 VEGFA TFPI SRD5A2 CYP17A1 CNDP1 SCN3B NOS3 IL1A IL12B APOE CRP MTHFR
IL4 CYP19A1 CD14 SCN4B ADRA2B HMOX1 TGFB1 CYP3A5 IL6 CTLA4 LTA IL1RN IL4R ACE PECAM1 IL10 F2 ADRB1 KCNQ1 F13A1 KIR2DS1 IL1B
